Kobus ellipsiprymnus: curated Gene Ontology annotations
Source: UniProt-GOA
Evidence codes: ISS sequence or structural similarity

mitochondrial inner membrane (cellular component, GO:0005743)
- MT-CYB (Cytochrome b): located in, ISS
